Relations of Homo sapiens RPL7P23 in curated interaction databases, through Pathway Commons

RPL7P23 interacts with ITFG1 (BioGRID) [PMID 25437307].